Set: CTCF_kidney epithelial cell_hg19_1
Species: Homo sapiens
Database: Harmonizome dataset ENCODE Transcription Factor Binding Site Profiles
Set type: transcription factor binding site profile
Association: gene-transcription factor binding site profile associations by binding of transcription factor near transcription start site of gene in cell line
Measurement: transcription factor DNA-binding by ChIP-seq

Genes (2164):
DDX10, C1orf210, COL4A4, ALDH9A1, ACRV1, CES3, CCDC9B, LINC01621, ADCK1, ACER3, ARMC10, EHD3, CD160, C22orf23, AHCY, DCLK3, COQ10A, CALCB, DNM1, DENND5B, CRYBB2P1, CLDN25, ACTRT3, B4GALNT1, ARID1A,
ANAPC5, ABHD6, CDK8, ANKRD13C, CHST12, DNASE2, EMB, EMC1, COX14, CNKSR1, CTDNEP1, CAD, CTU1, CHRNE, ACOT12, DNASE1, ADAMTS3, DVL1, CLSTN2, DAGLB, DCTPP1, DLX2, BORCS6, ASF1A, COL1A2,
ANKRD20A5P, APBA1, DNLZ, DHTKD1, CRIP1, AIRIM, BCDIN3D, CCSER1, ADORA2B, C1GALT1C1, DLX3, CGB7, EGLN2, CMPK1, ECRG4, APOBEC3C, ENO1, CDK20, TRAPPC14, C1GALT1, COMMD7, ACTR3C, ANKHD1, CLGN, ARIH2,
ATP5F1D, DLX1, DMAP1, ZFTRAF1, DTD2, ANKRD18A, MCUB, KCNJ5-AS1, PKD1L1-AS1, ANKRD19P, BICDL1, EEF2K, CREB3L1, CDADC1, AOX1, CCL13, CSK, LINC02872, CDV3, ADRB2, BCRP2, CDH3, EMC6, CDX1, ABCA1,
ATXN7L2, ENPP1, C1orf35, BLOC1S6, ADRA1B, DMRT2, ASAP2, ARC, E2F3, DDX27, ECI2, ASTL, CERK, BPTF, APBB1, DLEU2, CTXN1, DENR, CCNG1, ANKRD6, CABYR, CBX2, ADAM9, DRAXIN, ALG3,
ANKRD52, ARIH1, DOC2GP, CTSA, ADRM1, ACER2, ASRGL1, ATRNL1, CATSPERG, ABCA3, COPS4, CCDC85A, CCDC175, CCDC184, COQ6, DES, CFAP276, CLASP2, AHI1, BAG1, BDNF, ATM, CDC25B, ELN, C6orf132,
AANAT, ATP5MC2, ANKRD45, DDX20, DACT1, ATAD3A, CEP104, ADAMTS4, DMRT1, ATP6V0A4, ALS2CL, UTP25, POPDC1-AS1, ARVCF, CIZ1, ENTPD6, CAPN5, DRD1, ALDH5A1, CEP350, TWNK, CXADR, DNAJB12, CFAP61, CNOT7,
AIPL1, COL7A1, ANKRD31, ACTL10, ALPK3, C9orf163, AGAP2, CRH, ATP6V1C1, GON7, CTNNA2, EIF2S1, BRMS1, ENAH, CHMP5, ALG11, CISH, ENOPH1, ABCC3, APBB2, CAMK4, C17orf75, ENTPD7, DUSP12, NCBP3,
EIF4A1, C20orf96, CATIP, CCDC71L, CNEP1R1, CEBPD, ADPRM, ATOH7, AP5M1, CYP2A6, ANAPC1, CDK13, BAHD1, CCDC97, BOD1L1, DROSHA, EHBP1L1, EME2, AVPR1A, DDX31, EIF2B2, CIDEB, EMP2, ADIRF, BCRP3,
CNGA4, C5orf22, CELSR1, CDH22, ADGRG1, ARMC5, CAB39, ARHGAP19-SLIT1, PEX39, AARSD1, ATP7B, EFNB1, ADAMTS15, CTSO, ATXN7, CABCOCO1, CA14, COPA, CXXC1, CCDC66, DACT3, CCDC88B, CHCHD4, EHMT1, CXCL2,
CD2BP2, CELF1, CHMP4A, CCN2, DDX60, EFR3B, ARHGAP29, AIP, CPVL, CWF19L2, BAG2, COA3, NKAPD1, ARHGAP10, ANGEL1, ALKBH8, ATG5, C3orf18, DAZAP1, ATP8A1, COX11, APAF1, ADAP1, ABCF2, CCSAP,
BYSL, CDC42EP4, CYFIP1, CDS2, CTBP2, ANXA4, CDT1, CD276, CREBZF, CSRP2, C1QL4, ALKBH4, DGCR6L, DPEP3, BMP8A, ARHGAP5, ARHGAP5-AS1, COL27A1, BCL11B, C6orf62, C1orf220, COX20, CTSL, CBLN3, AKAP8L,
EML6, BHLHA9, DSE, CCDC88C, DENND1C, CDC42BPA, CCBE1, ABCB9, C6orf141, DAGLA, ATP6V0E2, CNTN5, CLN3, AASS, DUSP3, DLK2, BOLA3-DT, ELOVL2, ATP13A1, CAAP1, DSG2, SOFU1, AIDA, AMER1, C19orf12,
CUL4A, CCZ1, CCDC107, SNORC, EID2B, DNASE1L2, AP1S3, ADAM11, ABR, ADK, CCNE2, MTNAP1, BCAM, DCLK2, AKAP1, CCDC6, CASP3, CFAP69, ABCB7, C12orf42, APOBEC3B, AJM1, ECHDC1, CLU, BTG3,
CD300LB, CHRNA5, CRCP, ATP8B3, CEBPG, CRBN, YJU2, EID2, AGTRAP, DIAPH2, ALKBH1, CFAP73, DPF3, AARS2, CERS1, DKK1, ANTXR1, DIP2B, ACP6, APOM, C11orf24, COL9A2, COPS8, CSF3, E2F1,
DIS3L, DHRS7, BOLL, ADGRE2, CFAP410, DDX1, ABCA17P, CDH9, CLUHP3, CDK5RAP1, ANXA2, DOC2B, EFHD1, CT62, CHCHD10, COX15, BRI3, CNTNAP4, CDK14, DUS2, BIN1, CCDC47, DNAAF9, COMMD2, CAP1,
CAPN1, ECE2, CDKN2B, DISP2, ARHGAP40, CCDC40, CAV1, BOLA3, C21orf58, DIRAS1, CARINH, B3GNT9, COLEC11, BACH2, AZGP1P1, DHFR, CCT6A2P, CDKN2AIP, CHUK, BCAP29, CCT2, CAPN7, CSNK2A2, B3GALNT2, COX8A,
C1QTNF1, EIF4E, E4F1, CX3CL1, DCUN1D4, ADRA1D, ARL3, BCAS4, BCL9L, ABHD3, BEX5, ATP9A, DPH2, ATP6V1D, BROX, C11orf86, AOPEP, BTN2A3P, CD38, ADGRG6, CDK5R1, CEACAM8, CHD3, BCL7A, INTS6L,
C3orf36, ACTR1B, CRY2, BRD4, C8G, ATF4, RTL10, DCLRE1B, CAPRIN1, CXorf58, DYNLL2, COPB2, CYTH4, COX7B, STMP1, ADAMTS8, AMIGO3, CABLES2, AKTIP, AARD, ABCC5, COPZ1, CDK5RAP3, DPAGT1, DMRTA1,
CCDC144NL, COL12A1, CMIP, CHD4, AASDH, BLOC1S1-RDH5, LINC02902, CRISPLD1, AGPAT2, ODAPH, DNAAF5, CATSPER4, DAAM1, COLCA1, ATP12A, DENND1B, CRMA, ANO5, ARAP1, AASDHPPT, AKR1B1, BIRC3, CH25H, C6orf89, EGR4,
DKK2, C1RL, ANAPC16, EGFLAM, ARMCX6, COL5A1, DECR2, CPNE3, ABHD8, AHCYL1, COMTD1, AP1S2, C8orf33, CRACR2A, DMPK, BMF, DCLRE1C, ABHD12, CCND1, TRMO, ATP6V0D1, BNIP2, ATPAF2, AAMP, DDX52,
CASC3, CTTNBP2NL, BTC, ECI1, CACNA1S, DKC1, ANXA5, CNOT11, MYG1, ARL15, ADORA1, AGAP1, ADRA2B, ALS2, ARHGEF16, POU2AF3, EIF4EBP1, CA1, BIRC2, ANKRD9, ENO1-AS1, DENND4B, CLYBL, DDX21, IFT38,
C1orf52, AMZ1, TMEM266, CPLANE1, COG2, FAM241B, CD6, ACTG1, ABTB3, CLIP3, ELP5, DFFB, DUSP16, CLCN3, ADNP, EHD1, EML3, ARSD, BAIAP2L1, CMKLR1, CD55, DLL3, REX1BD, COPE, DGKE,
C6orf52, CEP70, DTHD1, DPF1, BLOC1S3, CELF3, CAMK1D, APOA1, COL8A1, CFTR, ACOT11, CCDC120, CBLL1, BAZ1B, ADAM30, ARFGAP1, DTX4, C2CD4A, CSTF3, C8orf34, EBF2, AAGAB, AGAP11, CHN2, ASPHD2,
ANAPC7, DGLUCY, CETN4P, ANKLE2, DMTN, CDCA8, COBL, CTCF, ATXN2L, DCAF15, DRAM2, BUB3, CPS1-IT1, EGR1, TEX55, CDR2L, BBS5, C3orf52, CENPC, B3GNT7, AP3M1, CPEB1, BTD, CBX4, CCP110,
COQ10B, ARL5C, AADAT, CYP3A7, DEPDC7, DNAJC3, EBAG9, ELMOD2, DIRAS3, CUEDC1, CDKN1A, DPP3, ARHGEF2, ENOX1, DCTN1, CCDC63, EDEM2, DHRS4L1, ELOVL1, BAZ2A, ANKMY1, EID1, CCNT1, EARS2, CIMIP2C,
ATP5MG, DPY19L1, EMX2, DYNC2H1, CHSY3, CYB5R1, CYP11A1, CACNA1A, CLSTN1, CACYBP, ALAS1, DNAH7, DNAJC9, CREM, DDHD1, CACNA2D1, DNMT3A, AGMAT, CHAC2, B9D1, BRD7, COL23A1, ARSK, ARTN, GOLM2,
DPF2, YWHAH-AS1, CIB2, CTNND1, C4orf33, ATP6V1G2, DGKA, COX5B, CPZ, CALB2, CCDC85C, DTL, ATG12, DBP, CSAD, C1R, ANKRD20A4P, AMOTL1, ODAD1, CMPK2, BOD1, ARHGEF3, CYP2R1, CPNE8, EIF4H,
EMC8, AFAP1L2, ADAMTS20, ALDOC, ENY2, C2orf42, AP4E1, ATE1, CHRAC1, DHX34, AP2A2, BRAP, CPT1B, DENND3, DDX6, DAD1, EIF4G2, ASB13, ALG9, CEP19, PRMT2IP, DPH6, DOCK6, CEACAM3, CCDC73,
C8orf58, CHLSN, ARFIP1, CDKN2C, CRB2, CCS, ACTN1, ECEL1, ENO4, CLMB, AVIL, PAK6-AS1, BIRC7, DZIP1L, ADGRA3, DNAH3, EPOP, CHMP2A, WHRN, CDC42SE1, CCDC144A, ANP32B, C16orf86, BCS1L, BNIP3L,
ARFRP1, CCDC178, AHSG, DLAT, DHRS4, CCDC163, CCR1, CCL8, DUSP4, ATP1A1, CLASP1, EBF1, ARRDC1-AS1, CITED2, DDIT3, BACE1, AP3B1, BRI3BP, ATP6V0A1, COL26A1, ADAMTS5, CERCAM, ENG, CDK2AP1, ATG101,
HOATZ, CCNB1IP1, C11orf71, AGTPBP1, ARID4B, ADAM23, BICDL2, CPNE4, BTBD19, COQ5, CCNT2, CEACAM6, CADPS, DHX36, CEL, ELOVL5, DUSP28, ATL1, CCDC83, ARF4, ALMS1, BCAT2, CR2, ANKRD53, ATP6V1B2,
CFL1, BLM, CTNNA1, ATP8A2, CCDC180, ATG2A, ALKBH2, DCAF11, ATP6V1C2, BSCL2, CD80, CEP57, BAK1, BHLHE41, ACOT13, ACSS1, EFNA5, DNMBP, DPH7, ACOT7, CGNL1, CITED4, DCP1B, TSPOAP1, CLCN2,
EIF2S3, ATP9B, CD81, CUTC, ARRDC3, DYNC1LI2, ARF5, CFDP1, BCL2L12, CENPF, AAA1, ELK4, TMEM267, DECR1, SLIRP-OT1, ASAH1, ALDH3A2, CYP51A1, AP3S1, ASB6, CD82, AZI2, AGBL3, DCTN2, CDC34,
LINC02913, CGB1, ACOT4, DAP3, ANKRD10, CCDC150, CYB5D1, CFAP68, EI24, CATSPERT, COCH, RRM2, BTBD18, CENPH, CSNK1G1, CMTR2, EEF1A2, ALOXE3, CES4A, ACYP2, CXorf66, AGRN, ELF5, CEPT1, CST1,
CENPB, AGBL5, DOCK7, CDAN1, CNKSR2, COPZ2, MACIR, AK9, CAMLG, ADAMTSL5, CYC1, ADPRS, BTN2A2, CENPS-CORT, CCDC183, DLG3, DDOST, EFNA1, CTSC, BPIFA2, CYP4V2, DNAJC16, ARHGEF10L, ARRB2, DARS2,
DNTTIP1, CA2, DDX55, CEMIP, CHRNA3, ANKLE1, CUL5, ANKRD63, CDC37, BRWD1-AS1, BRWD3, ANTXR2, INAVA, CDC26, ECD, AP5S1, DNER, A4GALT, CLDN11, BAX, ALKBH6, CLSPN, COX7A2L, CCER1, CTPS1,
DNAAF1, ADAMTS2, DERL2, CAST, CACNB3, DMC1, B3GLCT, COL6A4P1, CD22, C1QL2, BTG2, ATP5PO, ATP7A, AGO2, AXDND1, EIF4A3, ALK, CXCR4, CAND1, ANKRD13B, DNAJB2, COXFA4L3, DHX8, CD9, EIF4E2,
ATXN7L1, DOCK10, ADISSP, CHRDL2, COX18, EIF3G, ATXN3, C2CD3, CHAC1, CHDH, CAMTA2, CCDC42, CNOT6L, COPS7B, CAMSAP3, DUT, APOLD1, CASP7, CNOT4, CTDP1, B3GAT3, DDX18, CCNL1, COL4A3, AP1G2,
CD164, COMMD1, DYRK3, CENPA, EIF1AD, ELAVL4, CFLAR, CBX8, CCL1, AGO1, BCL7C, CLCF1, AJAP1, CDC14B, CNNM4, CD58, ARAP2, DNAJC9-AS1, CHP1, CADM2, CASP10, ATCAY, DUSP7, CCDC82, CEACAM5,
ANXA11, AFTPH, CDH4, ABCD1, DIPK2A, CLIC4, VPS35L, CAMKK2, DNAAF2, HROB, CLEC12B, CLCNKB, CDC42EP2, ALG13, ADAMTS19, ADSL, DEDD2, TCIM, AVPR1B, DGCR6, ADAMTS16, ANXA3, DNAJC1, ACTA2, ANKRD17,
ADAMTS9-AS2, CST2, ATP6V1A, DHX38, CKS1B, APOE, CYB561D1, COPS5, CCDC149, ELF2, AGPAT5, BMP7, AQP7, DENND2C, ELFN1, ANKRD30BL, ATP6V0E1, CCNK, DCTN4, ADAM32, CCDC69, DHX35, CEBPE, CCDC28B, DAB2,
MIDEAS, BATF3, ADAMTS9, BZW1, CDC7, BKGD, DNAJC22, COL8A2, CRTC1, DPYD, ARAF, ARHGEF1, BASP1, ALDH7A1, CALR3, CCDC7, CCDC92, C1orf50, CDH23, ASB9P1, ASGR1, CFAP20, ATP11A, CASKIN2, ADAMTSL3,
CILP, EGR2, DUSP13B, COQ2, EIF4EBP3, C1orf56, CISD3, DHRS11, CYB5R4, DDX3X, C7orf57, CMTM3, CARNMT1, CCDC80, CCDC110, C16orf95, CARS2, COL6A2, MTRES1, SPOUT1, COL6A1, ANO9, ALCAM, CUX2, CAMKK1,
CREG2, CSRNP2, ANKRD2, CD209, DMRT3, CCNA2, ANKRD26, ABCB8, ABCB10, CYSTM1, SPRING1, ACTL6A, D2HGDH, ABHD1, CAPNS1, AHSA1, CNTFR, CXXC5, NICOL1, APLP2, AJUBA, COL21A1, CCDC38, DEPDC5, CCNDBP1,
ALDH1L1, DUSP10, BCLAF1, CREB5, CERS5, ABCC10, COA1, AFF1, CCZ1B, CA5B, ACAP3, CORO7-PAM16, CNIH1, ACVR2A, CWH43, BAMBI, CACNA1D, CPNE2, CCDC171, ARK2N, CD40, BTBD7, ANKRD11, ELL3, ABHD14A,
EPCIP-AS1, C1S, DCTD, DDIAS, ATP6V0CP3, DSC2, ARPC3, BRPF1, ADGRB2, CCN1, AFMID, EIF5B, ATF7IP, CXCL5, B4GALT3, DLEC1, CHGB, BRD8, DDX49, C8orf76, CYP1B1, CIB1, AIG1, CMTM2, ADRA1A,
BCOR, ENDOD1, CACNA2D3, CNNM3, ATL2, CHD1L, DPP8, CNTNAP3B, CNR1, CKLF, ARPC5L, ARL6IP6, CPSF1, DAAM2, CLIC6, DNAJC17, ANGPTL4, ARHGAP20, ADPGK, DMKN, ALAD, CFAP299, CCNL2, LINC02908, BMPER,
BMP1, ATP1B1, CDRT15P3, ANP32E, STUM, BANF1, ARL6IP1, ARIH2OS, CDC42BPG, EML5, DSN1, DPP9, CNTD1, ANKRD20A3P, ANKRD18B, CCDC24, CD300LG, COX6A1, CEP95, CHST15, B4GALT4, ABCD4, CCDC93, BAIAP2L2, CYB561,
ANKRD20A2P, CGB2, CYP46A1, AATF, BRAT1, ACCS, DDX11L10, EMID1, COLGALT1, DBIL5P, C14orf132, C9orf43, APLN, ATP5MJ, CS, ADSS1, DEPTOR, DCXR, CEP55, EMX2OS, DOCK8, EIF2B5, DDX42, GPAT4, ATL3,
BCO2, C1orf115, CCDC117, CPEB4, FMC1, ACAD11, ATP5F1E, C1QL3, BNIP1, ACSL3, ACIN1, CSHL1, C19orf25, DEMA1, ABHD14B, B3GNT2, ABCA2, ASF1B, AKR1B15, ALDH1B1, COL2A1, CRNDE, CMTM8, RBIS, ARHGAP12,
TMEM121B, CERKL, EIF2B4, CREB3, CDH24, BBOX1, ACBD6, BCL2L11, C10orf120, CAMTA1, AXIN2, DIS3, CRY1, LINC02716, ARMC6, CHST7, ENOSF1, BCAP31, ANAPC2, DNAH12, ATP2A3, E2F5, ACY1, C20orf141, ARL8B,
COL22A1, ACE, CDKN2A-AS1, C19orf73, DCDC1, ARID5A, CCR10, DNAH10, ADAMTS10, CEP170B, BHLHE40, EIF3J, CBY3, CHST2, CALR, CDH1, CDH13, CD72, CFL1P1, SMIM29, DDX11, MRNIP, DDHD2, AIF1L, XTBD1,
CHN1, CFAP418, C1orf54, BMP4, CASP9, CFAP46, CENPL, CD63, EIF5, CNN3, DAPK2, ARHGEF12, ARID1B, DRC12, ELP3, CLOCK, EMD, RADX, CD151, EDN1, AUP1, DMD, DOP1A, TEDC1, CEP192,
ADRA2A, CDK3, CDC42BPB, CNKSR3, DHX29, BCL2, CAPN13, C19orf44, ANAPC10, CORO1C, CA11, ATOH8, AQP11, DSP, DDX46, CFAP157, CIMIP5, ANK2, DZIP3, DRAM1, AKAP12, CARM1, CSRNP1, ELP6, ARID4A,
CCNI2, CENPN, CEP162, CDC40, CDC73, AURKAIP1, CDC42SE2, CMTM4, CDKN1C, BTBD1, EAF1, DEFB132, BCAT1, C2orf66, DEGS1, DRC2, CHRM1, CHRNB4, CREB3L4, DNAJC24, BLOC1S5, CAPSL, AVPI1, DUSP1, CWC27,
DIAPH1, ALDH16A1, ADGRB3, DEFB123, ANKRD39, CA12, CCDC8, BANP, CTCFL, BICD1, ACD, C20orf203, CTSD, ATXN2, COG8, LINC03040, DHX15, C18orf54, APRT, CA10, CC2D2B, CCDC88A, CCNB1, ARL2, VMA22,
BPGM, CDIPT, ASNSD1, SPACDR, APBB1IP, DDAH2, ADAP2, METTL26, CFP, EIF1B, CCPG1, COL19A1, C18ORF21, EGR3, CCNJL, DUSP2, ADAMTS14, ECHDC2, DOCK8-AS1, DRC8, CEP152, ARL6IP4, C6orf120, DDIT4, CBLN2,
CFAP206, CMC2, ATP6V0C, AQR, DPP7, CTNNBIP1, CCNJ, CCDC148, ADAMTSL2, ADAR, ARSJ, CLDN2, CORIN, CNST, AHNAK, CYP7B1, BAZ1A, CDK9, DOCK3, DIAPH3, BEX1, CDH2, EIF4ENIF1, AFP, ACSF2,
ADAMTS12, CDC37L1, DLG5, CTHRC1, ARL2BP, ARMC2, ALDH3B1, ELF4, BACC1, ANXA7, DRD3, CASK, DYNLL1, AP2M1, CHMP4C, FIMP1, TRIR, CLEC11A, CREBRF, EIF3F, DEAF1, CD1B, ANAPC15, ARHGEF39, ADAM15,
CCNB2, BLID, BTF3L4, DCAF17, CKLF-CMTM1, DIDO1, BNIP3, CUTA, ADGRL2, AHDC1, ABHD13, CASKIN1, CFAP52, CARD9, CCDC102A, ACAA1, CHST11, LINC02875, ADCY4, ASL, ACAP2, ELF3, ECHDC3, ELMO1, BRINP3,
APOO, BSG, DSEL, DUSP14, ATAD2B, FAM194C, CDK18, BRPF3, ARSI, COBLL1, DDX47, RMC1, CTNNA3, APOB, CYTL1, C1QL1, CIRBP, BGN, CEBPA, COL14A1, ARL6, CCL27, AOC2, CTRL, DIRAS2,
ATP6V1F, CSNK1A1, ARRB1, DEFB121, VSIR, ODR4, CNTNAP1, ALG5, ACVR1C, CCDC59, EFNA4, CELSR3, CD200, ELL2, CBLC, ATP6V0B, DPYSL5, C1QBP, AKAP7, BICD2, DLG4, CDRT7, ARFGAP2, PCOTH, ADCY8,
BLOC1S4, C3orf49, CCDC39, CAPN11, CFAP210, BAG3, MISO1, CASP6, DEPDC4, CCDC124, DNPEP, ACADL, CDH12, CDC27, DIRC3, CNDP2, CEP135, CCDC90B, ABCA7, CD8A, ARHGAP22, ATP8B2, CDKL4, DHX9, BRWD1,
ARMC12, CT45A6, CLDN1, DDX5, C1QC, ASTN2, ANKRD20A8P, ANKAR, FYB2, ADGRG3, CLIC3, CTTNBP2, LINC02210, DNAJC7, CLSTN3, EDN2, CCDC43, CDYL2, BCAR3, DHPS, ENC1, APOL2, ALG10B, MEIOC, CFAP53,
ADRB3, EIF2A, ANO3, CCDC159, ARID2, CDKN3, COPRS, ELOF1, CORO7, DPYSL3, ATG16L1, ASIC1, EFCAB11, AKR1C2, BMPR1B, ARV1, DNPH1, AGA, AHCTF1, DEK, CEACAM1, BCL6B, CALCRL, CLTA, ARMH1,
CEP57L1, ALPL, EML2, ANG, AFAP1, CAMK2D, CPEB3, DOCK4, FAAP100, ELFN2, COIL, ATP1B3, ATXN7L3, CEBPZ, ABCB6, COL18A1, ARSB, DCAF12, CAPG, AP4B1, CHRNA7, DUSP23, ATG16L2, A2ML1, ANKRD50,
ACKR3, ABCC1, ANKS1A, ACSS2, CORO2B, CDKN2A, APBA2, DHDH, BANK1, DKKL1, EIF1, SPMIP4, ABHD14A-ACY1, ARHGEF17, ANKRD36, EAF2, B4GALT7, KNL1, BPI, EDAR, ODAD3, CYTH3, CKB, CRIM1, CASP8,
CNOT8, CACHD1, CLUL1, CCNF, CETN3, DALRD3, CYB5A, ARMCX5-GPRASP2, ATP2A1, CDIP1, EHD4, CHD2, AKAP5, BBS12, COMMD6, CLDN23, CNNM2, CAB39L, C12orf56, CBR4, EDIL3, CLIP1, DYNLT1, ART4, C12orf57,
AQP6, CHST13, ABHD18, COL11A1, CEP85, CD83, BDKRB1, B4GALT6, ECSIT, CHEK2, CFAP58, EFCAB12, CADPS2, CD274, DNAJC6, BCL11A, S1PR3, BBS10, ABCA15P, CCNYL1, DLST, CCT3, BBS1, MIR646HG, ARL2-SNX15,
ANXA2P2, DAPK3, FAAP20, ADSS2, CFLAR-AS1, COL1A1, ALG2, ABHD11, CDKN2B-AS1, CCDC127, ATAD2, DYSF, EMSY, ARMCX5, DNAJC11, APOC3, CFAP97, MTRFR, CADM1, AMDHD1, APOA5, ARHGAP26, CHRND, APP, CHCHD5,
CPEB2, ASPHD1, ADAMTS17, FAM241A, CCDC144BP, PIERCE1, CPNE7, ENKD1, BIVM, BTG1, C9orf50, B3GALT6, APPL2, CDC42EP1, CYREN, COL5A2, EEF1D, BDP1, CST3, CPT1C, CDH11, UQCC4, DOCK9, ARHGAP42, CPE,
ATP10D, ABI1, ABCC4, CRABP2, ASAP3, CRLF3, CCNO, ARHGAP19, C1orf141, B3GAT2, AP3M2, CNPY1, ELMOD1, BCL2L13, ALG10, EIF3D, ELAC2, ARID5B, CRYBG1, POPDC1, DGAT1, ABHD4, EFNB2, CTDSPL2, DET1,
CEBPB, DOK2, CD59, BLOC1S5-TXNDC5, DCC, C1orf74, ADAM17, ANKK1, CDK5, AZIN1, EMC9, DLL4, DDAH1, CDCA7L, AMIGO2, CDC20B, CHPT1, CBL, CENPM, DNM2, ACADVL, ARG2, ATP5ME, ATP2B4, B3GALT4,
C1RL-AS1, EOLA2, CENPO, ATXN1L, DEF6, EIF2D, APBA3, RAB5IF, DGKD, CPT2, CRIP3, CCDC18, ARHGAP4, CECR3, CUX1, ACTR3, CBY1, CHCT1, CIRBP-AS1, DESI1, AGFG1, CD14, ATXN7L3B, DCTN6, ADM,
C22orf46P, COG3, CRIPT, ATP2C2, CRELD1, DUSP18, ARPC1A, ESS2, ABHD17C, C9orf40, CDK10, DCAF5, ANGPTL5, DUSP11, ACTL8, ACTR1A, ASB8, ADAMTSL4, BAD, ATG13, B2M, BRF2, CTR9, C2CD4B, CHD9,
DDX23, CIROZ, CASP2, AFG3L2, ACP2, CSPP1, DMAC2L, ARL6IP5, GRK2, ABT1, CCDC34, BRIX1, CFAP77, CNPPD1, EHD2, ACOX1, CSNK1G3, CRYM, APMAP, ANGPT1, CXCL1, ACAD8, DLEU1, DPH1, AAMDC,
ATXN1, CHEK1, BTN2A1, MIR1915HG, AKT1, BRCA1, BATF2, BLVRB, EIF5A2, DDX28, AIMP2, COTL1, CDK17, ACSM1, AAAS, DTD1, COG1, EFCAB10, BTBD17, ELOVL4, APLF, ASCC1, BAIAP2, AMPD3, MIX23,
ALX1, ABHD5, ANKRD36BP2, COL13A1, ELMO3, CRK, CIAO1, BNC2, ELAVL3, CRLS1, CCDC87, CDC20, C8orf82, ENTPD4, CLEC14A, EFEMP2, EEF2, SGF29, CAGE1, CNTN4, ARPC5, DNAJB14, DTWD2, CDCA4, BAIAP3,
ADAM12, BACE2, BCL2L1, CSDE1, CDC14A, BIK, CTNNB1, C2CD5, AP1AR, C1orf21, ADCK5, CES5AP1, ANKRD18DP, ADAM22, CLPB, DYRK2, E2F2, DUSP26, CCDC85B, BRAF, CEP126, CHCHD6, DBNDD1, DNM1L, EGFEM1P,
CGN, CPSF7, AKIRIN2, DEF8, CREB3L2, ARL4A, CCND3, ANKFY1, C14orf119, CAPRIN2, DDX19B, DOCK5, CFAP97D1, CHAF1A, API5, ANKRD36B, COMMD8, C4orf46, DNAJC21, ADM5, ENDOV, SNHG32, ALDH1A2, ABHD15, ACBD5,
EIF4EBP2, C3orf80, CYP20A1, ALKBH5, PGCKA1, ARFGEF2, ABTB2, ALDH6A1, ACBD4, C1orf174, ACTB, BAHCC1, ADAMTS1, DGAT2, CXCL3, CFAP90, CTIF, CCDC144CP, ALOX12P2, DGKH, CYB5B, CISD1, C2orf81, CATSPERD, EGFR,
CAPN2, CNTROB, DHRS4-AS1, COL16A1, BICDL3P, DTX3, ENDOG, CNNM1, EOGT, POLR1G, CENATAC, COX6C, CREB1, DEPDC1, VPS26C, CXCL12, DUSP5, LINC02870, DAB1, CCDC142, DMAC2, CMSS1, DESI2, BCR, MUCL3,
ABCE1, CDC123, CIART, CSMD3, EFCAB13, BHMT, CALHM2, ARHGAP6, TLE5, DHRS7B, ELL, BARX2, DAPK1, CNTNAP2, ANKHD1-EIF4EBP3, ARF3, BTF3, CALCOCO2, CPED1, B3GNT5, CDK7, CYP26C1, CORO2A, DCAF6, CA13,
ATN1, BLOC1S1, B3GALNT1, BMPR1A, AAK1, BDNF-AS, ATAD1, ADCYAP1, CALM2, RIGI, ELOVL7, DCAF13, ADD2, CAPZA2, NAXD, BECN1, LIAT1, ARHGDIA, EMG1, COX4I1, BEND6, CLDN6, DYM, CRKL, CST9,
BEST4, ATP5MC3, MAIP1, C15orf40, CACNG7, ANKRD46, CENPS, DNAAF3, HDHD5, ADGRA2, ARSA, ACHE, CRYZ, ANK3, DEPP1, BDH2, CABP1, ANXA2R, ATMIN, DGCR5, CDON, CEP120, ARHGAP27, SAXO5, COL20A1,
DHRS13, ANO6, ATP5MC1, CNOT10, DHODH, ADAMTS7, ACAD10, ABLIM3, ATF1, CGRRF1, ARHGEF40, DEPDC1B, DNAJC15, CBX6
